# L-AP4

Organism: Homo sapiens
Source: DGIdb

Targets (4):
- GRM4 (glutamate metabotropic receptor 4): agonist; GuideToPharmacology
- GRM7 (glutamate metabotropic receptor 7): agonist; GuideToPharmacology
- GRM6 (glutamate metabotropic receptor 6): agonist; GuideToPharmacology
- GRM8 (glutamate metabotropic receptor 8): agonist; GuideToPharmacology
